PMC7291227 F4
Homo sapiens, Enrichr library PFOCR Pathways 2023

Study: PMC7291227
Set type: genes read from a pathway figure of a published paper
Resource: https://pfocr.wikipathways.org/

Genes (33):
ARNT, ASCL2, COL2A1, CTSK, GCHFR, GJB1, HDAC1, KLK1, KLK1B1, KLK1B11, KLK1B16, KLK1B21, KLK1B22, KLK1B24, KLK1B26, KLK1B27, KLK1B3, KLK1B4, KLK1B5, KLK1B8, KLK1B9, KLK2, KLK3, MCM3, MYC,
NKX3-1, RNF39, SOX9, TBX1, TBX5, TERT, TLE4, TRIM31
